Organism: Rattus norvegicus
Source: Gene Ontology annotations
Aspect: biological process
Evidence codes: IEA electronic annotation; ISO sequence orthology

Genes annotated directly (3):
- Pink1 (PTEN induced kinase 1): involved in, IEA; ISO
- Prkn (parkin RBR E3 ubiquitin protein ligase): involved in, IEA; ISO
- Vps35 (VPS35 retromer complex component): involved in, ISO

GO term: mitochondrion to lysosome vesicle-mediated transport
Vesicle-mediated transport of cargo from the mitochondrion to the lysosome, mediated by a mitochondrion-derived vesicle.
Identifier: GO:0099074
Synonyms: mitochondrion to lysosome transport
Parent terms: is a mitochondrial transport; is a lysosomal transport; is a mitochondrion-derived vesicle mediated transport
